ZNF814 (zinc finger protein 814)
Homo sapiens, ChEA3 tissue library, adipose

Content: genes co-expressed with the factor in samples of this tissue

Co-expressed genes (300):
CCDC30, MTRFR, GADL1, RP11-124L9.2, NOPCHAP1, ZNF670-ZNF695, ERVW-1, ZNF264, C4BPB, MPV17L, AKR1B15, ACSM2A, TPH2, RDH16, MYLK3, CCDC122, ATP10B, REL, KCNV1, POTEC, VPS13B, TTC34, TCAF2, INO80C, INTU,
DPY19L2P2, XRCC2, AGO3, ZNF471, GLB1L3, CYB5R5, TEX9, KIAA2012, GALR1, NRDE2, RP11-484L7.2, SLFN12L, RP11-536C10.3, AC008072.1, C12orf60, KYNU, FBXO15, SMAD2, ALG11, PDE6A, EFHC1, UNC80, EPPIN, CHP2, HTRA4,
RPAP2, SPINK9, ADAM32, HSD17B2, CCDC125, PRDM7, NBPF9, KMT2A, RP11-9J18.1, BAZ2B, CTCFL, FGF13, CFAP251, SHPRH, RP11-386I23.1, PGM5P2, SHISA9, KMT2C, MDM4, SFT2D2, SPDYE16, CYB5R4, RP11-455G16.1, HTN1, PATE4,
WDPCP, ZNF562, ALMS1, LINC02898, WTIP, UGT1A1, RP11-646I6.3, ANKRD36BP2, CYP3A5, CFAP69, ZNF675, ZC3H11D, FBXL2, RBM28, ZNF493, ZNF347, ANKRD36B, IGFL4, RP11-10O17.1, CCDC169, ZSCAN30, ADGRF1, MBD5, EYS, CNKSR3,
ANKRD20A19P, FBXL20, ABI2, FRK, ZFP42, ASB3, DLEU1, FAM228B, CTD-2554C21.2, ZNF667, POTEI, AL023806.1, HECTD4, NPAP1, ACSM2B, DIP2C-AS1, ZNF429, BCAS3, CCDC144A, ASH1L, FCRL5, RP11-188C12.2, BRD10, NEDD4, SLC60A2,
RP1-76C18.1, ODF2L, CTD-2311M21.2, ZNF470, CSMD3, LDHAL6CP, CEACAM8, IYD, ANXA13, ZNF519, TSEN2, TNFRSF9, OPRM1, ZNF611, MCF2L2, SLC27A5, UTRN, DDHD1, TBC1D32, RP11-203I2.2, CAPS2, STK33, LPP, ZNF91, SMG1,
C2orf81, MAGI2, SRD5A1, PDZD9, SZT2, LGSN, PEAK1, ZNF587, HELB, FAM227A, TIGD1, CCDC171, USF3, ZNF407, CPLANE1, KANSL1, SERPINA10, CCDC148, RP11-551L14.4, TMEM236, BEST3, BPTF, FAM135B, HYKK, POLR2J3,
PPP5D1P, ZNF782, EFCAB6, PEX26, WHAMMP3, ZNF585B, OLA1P3, SLC22A25, TSPAN19, SPTLC3, MAK, NOTCH2NLA, ZNF141, NFX1, RNFT2, ZNF208, C2CD3, RP11-454F8.2, TFPI, BDP1, MYORG, CYP46A1, EP300, RP5-1063M23.3, RP11-169L17.3,
CFLAR, SPATA6L, MIPOL1, ERVFRD-1, TULP4, SLC35E3, CCDC90B, NFIA, ZNF660, RP11-15J10.8, CFL1P1, TUT4, AAK1, ASB4, KMT2E, PLEKHA5, CCSER1, RP11-274B21.1, PCDHB13, RASEF, BCAS4, UGT8, ZNF665, CNOT4, GABPB2,
C12orf76, PCDHGA8, DENND2C, B4GALNT2, ZNF587B, FAM241A, ANKLE1, DRC8, OPRD1, MYCBP2, HTN3, KLRD1, ZNF713, FUT2, ACSBG1, HELZ, ABCC9, AKAP9, KIF6, LRRC57, PCBD2, KCNB1, EFCAB5, ALOX12P2, HYPK,
AC156455.2, LRIG2, PCDHA4, ZNF714, HERC1, NHSL2, SEC14L6, IQCF3, OR7D2, NF1, SPEF2, RP11-526A4.1, KAT6B, BOD1L1, VPS13D, SYNE2, UBN2, NPIPB4, DNAH7, ZNF708, PRDM2, ZKSCAN3, KIAA1328, MCM9, ZNF8,
SPEN, ZNF774, GOLGB1, CLASP1, RPS6KA5, CHD9, NCMAP, ARHGEF9, DNM1P51, NWD1, ZNF674, CDK12, CCDC144BP, AK9, ATXN3, PCDHB11, CATSPERB, MAB21L3, RP11-749H20.3, NOS1, OR11A1, AC073333.1, ZNF765, LHFPL5, QTRT2
